GO term: centriolar satellite
Species: Danio rerio
Database: Gene Ontology annotations
Description: A small (70-100 nm) cytoplasmic granule that contains a number of centrosomal proteins; centriolar satellites traffic toward microtubule minus ends and are enriched near the centrosome.
Identifier: GO:0034451
Parent terms: is a cellular anatomical structure; part of centrosome
Aspect: cellular component
Evidence codes: IBA biological aspect of ancestor; IEA electronic annotation; ISS sequence or structural similarity

Genes annotated directly (5):
- ccdc61 (coiled-coil domain containing 61): located in, ISS; IEA
- cep131 (centrosomal protein 131): is active in, IBA | located in, IEA
- cfap263 (cilia and flagella associated protein 263): located in, ISS; IEA
- dzip1 (DAZ interacting zinc finger protein 1): located in, ISS
- zmynd10 (zinc finger, MYND-type containing 10): is active in, IBA | located in, ISS; IEA

Genes annotated directly: located in, IEA (12):
aldob bbs2 bbs4 bbs5 cep20 cep72 cstpp1 mib1 ofd1 ssx2ipa tbc1d31 wdr90

Genes annotated directly: is active in, IBA (5):
- saxo6 (stabilizer of axonemal microtubules 6)
- ccdc18 (coiled-coil domain containing 18)
- ccdc14 (coiled-coil domain containing 14)
- ccdc13 (coiled-coil domain containing 13)
- si:dkey-243i1.1 (si:dkey-243i1.1)
